microRNA set: radial glial cell differentiation (GO:0060019)
Species: Rattus norvegicus
Database: miEAA, GO Annotations indirect mature

microRNAs (3):
- rno-miR-98-5p
- rno-miR-124-3p
- rno-miR-17-5p
